Organism: Homo sapiens
Source: Gene Ontology annotations
Aspect: biological process
Evidence codes: IBA biological aspect of ancestor; IDA direct assay; IEA electronic annotation; IMP mutant phenotype

Genes annotated directly (10):
- NFATC1 (nuclear factor of activated T cells 1): involved in, IDA (causally upstream of positive regulation of transcription by RNA polymerase II; has input MMP14) PMID:14979875; IBA
- PPP3CA (protein phosphatase 3 catalytic subunit alpha): involved in, IMP PMID:15955804; IDA PMID:19154138; IMP (occurs in hippocampal neuron; happens during voltage-gated calcium channel activity) PMID:22343722; IDA PMID:22688515; 4 more
- ORAI1 (ORAI calcium release-activated calcium modulator 1): involved in, IMP PMID:33941685
- PPP3CB (protein phosphatase 3 catalytic subunit beta): involved in, IDA PMID:19154138; IDA PMID:22688515; IEA
- PPP3CC (protein phosphatase 3 catalytic subunit gamma): involved in, IDA PMID:19154138; IEA
- ADGRB2 (adhesion G protein-coupled receptor B2): involved in, IMP PMID:28891236
- AKAP5 (A-kinase anchoring protein 5): involved in, IMP PMID:33941685
- LACRT (lacritin): involved in, IDA PMID:16923831
- NFAM1 (NFAT activating protein with ITAM motif 1): involved in, IDA PMID:12615919; IBA
- PPP3R1 (protein phosphatase 3 regulatory subunit B, alpha): involved in, IDA PMID:22688515; IBA

Genes annotated directly: involved in, IBA (4):
NFATC3, NFATC4, NFAT5, NFATC2

GO term: calcineurin-NFAT signaling cascade
Any intracellular signal transduction in which the signal is passed on within the cell by activation of a member of the NFAT protein family as a consequence of NFAT dephosphorylation by Ca(2+)-activated calcineurin. The cascade begins with calcium-dependent activation of the phosphatase calcineurin. Calcineurin dephosphorylates multiple phosphoserine residues on NFAT, resulting in the translocation of NFAT to the nucleus. The cascade ends with regulation of transcription by NFAT. The calcineurin-NFAT cascade lies downstream of many cell surface receptors, including G protein-coupled receptors (GPCRs) and receptor tyrosine kinases (RTKs) that signal to mobilize calcium ions (Ca2+).
Identifier: GO:0033173
Parent terms: is a calcineurin-mediated signaling
